PD090655
Homo sapiens, Probes & Drugs

Targets (6):
- DRD2 (dopamine receptor D2): cellular pActivity 7.0
- DRD5 (dopamine receptor D5): cellular pActivity 6.56
- DRD1 (dopamine receptor D1): cellular pActivity 6.52
- HRH3 (histamine receptor H3): cellular pActivity 9.55
- DRD3 (dopamine receptor D3): cellular pActivity 7.17
- HRH1 (histamine receptor H1): cellular pActivity 7.1
